Set: Osteomalacia
Species: Homo sapiens
Database: Enrichr library Rare Diseases AutoRIF Gene Lists
Set type: genes associated with a disease
Resource: https://amp.pharm.mssm.edu/geneshot/

Genes (136):
ABCC2, AGA, ALK, ALPL, ANG, ARC, ATP7B, BAD, BCR, BGN, BMP1, BMP2, BOLL, CA2, CAD, CASP3, CASR, CAST, CD34, CD4, CD68, CD99, CDC73, CLC, CLCN5,
COL1A1, COL1A2, CRP, CTNS, CTSK, CYP19A1, CYP24A1, CYP27A1, CYP27B1, CYP2R1, CYP3A4, CYP3A5, DBP, DKK1, DMP1, EGFR, ELL, ENPP1, ERG, FAM20C, FES, FGF1, FGF19, FGF2, FGF23,
FGF7, FGFR1, FGFR2, FGFR3, FN1, FURIN, GALNT3, GAN, GLA, GNAS, GPI, HBD, HLA-B, HP, HPN, HRAS, IBSP, ITCH, KIT, KL, KRAS, KY, LRP5, LUM, MAK,
MAL, MEN1, MEPE, MGP, MKI67, MOS, MSC, MSN, NRAS, NSF, OAT, OCRL, OLAH, OSCAR, OSM, PALM, PHEX, PHOSPHO1, PIP, PKD2, POLE, POMC, PRKN, PTH, PTHLH,
PTS, RAN, REN, RHO, RUNX2, S100G, SATB2, SCT, SFRP4, SLC17A2, SLC20A1, SLC20A2, SLC22A6, SLC34A1, SLC34A2, SLC34A3, SOST, SPP1, SRI, SSB, SSTR1, STAR, TF, TG, TGFB1,
TLL1, TNF, TNFRSF11A, TNFRSF11B, TNFSF11, TRPV5, TRPV6, TYR, VDR, VIP, VIT
